Organism: Homo sapiens
Source: Harmonizome dataset HMDB Metabolites of Enzymes
Set type: metabolite
Association: protein-metabolite associations by manual literature curation
Measurement: association by literature curation

Genes (30):
PNPLA4 LIPF DGAT2 CES1 APOC2 LIPE PNLIPRP3 MTTP GPAT3 LIPC CPT1B CEL PNLIPRP1 DGAT1 LIPG LPL LIPA CPT2 CPT1A P4HB PNPLA3 MOGAT1 PLB1 MOGAT2 PNPLA2
PNLIPRP2 MGLL MOGAT3 PNLIP PLIN4

Gene set: TG(16:0/16:1(9Z)/18:2(9Z,12Z))[iso6]
Link: http://www.hmdb.ca/metabolites/HMDB05379
